Slit homolog 2 protein (SLIT2)
Therapeutic Target Database, clinical trial target

Gene: SLIT2
Synonyms: Slit-2
Function: Thought to act as molecular guidance cue in cellular migration, and function appears to be mediated by interaction with roundabout homolog receptors. During neural development involved in axonal navigation at the ventral midline of the neural tube and projection of axons to different regions. SLIT1 and SLIT2 seem to be essential for midline guidance in the forebrain by acting as repulsive signal preventing inappropriate midline crossing by axons projecting from the olfactory bulb. In spinal cord development may play a role in guiding commissural axons once they reached the floor plate by modulating the response to netrin. In vitro, silences the attractive effect of NTN1 but not its growth-stimulatory effect and silencing requires the formation of a ROBO1-DCC complex. May be implicated in spinal cord midline post-crossing axon repulsion. In vitro, only commissural axons that crossed the midline responded to SLIT2. In the developing visual system appears to function as repellent for retinal ganglion axons by providing a repulsion that directs these axons along their appropriate paths prior to, and after passage through, the optic chiasm. In vitro, collapses and repels retinal ganglion cell growth cones. Seems to play a role in branching and arborization of CNS sensory axons, and in neuronal cell migration. In vitro, Slit homolog 2 protein N-product, but not Slit homolog 2 protein C-product, repels olfactory bulb (OB) but not dorsal root ganglia (DRG) axons, induces OB growth cones collapse and induces branching of DRG axons. Seems to be involved in regulating leukocyte migration. {ECO:0000269|PubMed:10102268, ECO:0000269|PubMed:10864954, ECO:0000269|PubMed:10975526, ECO:0000269|PubMed:11239147, ECO:0000269|PubMed:11309622, ECO:0000269|PubMed:11404413}.

Drugs by highest clinical status
Phase 2: PF-06730512
